positive regulation of mitotic actomyosin contractile ring assembly
Aspergillus nidulans FGSC A4, Gene Ontology annotations

Any process that activates or increases the frequency, rate or extent of mitotic actomyosin contractile ring assembly.

Identifier: GO:1903501
Synonyms: positive regulation of actomyosin contractile ring assembly involved in cytokinesis after mitosis; positive regulation of contractile ring assembly involved in mitotic cytokinesis; positive regulation of cytokinesis, actomyosin contractile ring assembly involved in mitotic cytokinesis; positive regulation of mitotic cytokinesis, actomyosin contractile ring assembly; up regulation of actomyosin contractile ring assembly involved in cytokinesis after mitosis; up regulation of contractile ring assembly involved in mitotic cytokinesis
Parent terms: is a positive regulation of mitotic cytokinetic process; is a regulation of mitotic actomyosin contractile ring assembly; is a positive regulation of cytokinesis, actomyosin contractile ring assembly
Regulates: positively regulates mitotic actomyosin contractile ring assembly
Aspect: biological process
Evidence codes: IEA electronic annotation

Genes annotated directly (3):
- ANIA_08751 (serine/threonine-protein kinase sidB): involved in, IEA
- bimG: involved in, IEA
- cdcA (phosphoprotein phosphatase CDC14): involved in, IEA
